# resistance to chemicals: normal (trisodium vanadate)

Organism: Candida albicans SC5314
Source: Candida Genome Database phenotype annotations

Genes whose perturbation gives this phenotype (1):
- VRG4 (GDP-mannose transporter): repressible, heterozygous diploid, classical genetics PMID:11741841

Parent terms: is a resistance to chemicals: normal
